Rbbp4 (retinoblastoma binding protein 4, chromatin remodeling factor) (part 1 of 2)
Mus musculus, TFLink, small- and large-scale evidence

Targets (6388):
Camk2n2 Dph7 Rnasel Hipk1 Scfd2 Tmem19 Zdhhc13 Pip5k1c Tma7 Ggct Med1 Slc5a6 Ebf3 Dclre1b Setd5 Pan3 Stard7 Rpa1 Nol12 Mmgt2 Isca2 Znrf2 Rpl8 Bmper Prkar2b
5730596B20Rik Lysmd2 Slc30a9 Rplp0 Nr2f6 Pum3 Tmem161a Atp5mk Rhbdd1 Ap4b1 Tmed4 Lrp8 Dcps Peak1 Dhcr24 Ddhd1 Ube2l3 Dhrs3 Naxe Shmt1 Negr1 Zfp825 Vps52 Npc2 Vapa
Ssr2 Ddb2 Zfp954 Arglu1 Emc7 Gtf2b Usp24 Zfp292 Dennd11 Gdf5 Atxn3 Lzts2 Napg Wdr6 Timm50 Ssh2 Arih1 Ccdc39 Rnf145 Ythdf2 Aamdc Tsen54 Abhd5 Epb41l3 Rbm47
Ddhd2 Cfap61 Gss Hsd11b1 Tbc1d16 Stx8 Apba1 Mpc2 Det1 Dennd6b Utp14b Rpl27a Gper1 Phf8 Cic Lrpprc Pds5a Vps26b Creb3 Zfp597 Hsf1 Elob Tbc1d24 Rab24 Nckap1
Dpp7 Canx Farp2 Ddx21 Gm28557 Drc8 Mrpl38 Srsf5 A930004D18Rik Smndc1 Mcf2l Gm26920 Cpsf1 Bckdhb Zcchc8 Sec16b Zranb1 Pisd Csnk2b Glul Otud4 Prelid3b Arsk Racgap1 Zc3h10
Edil3 Impdh1 Cad Adck1 Smarcd3 Prdm9 Kank1 Specc1 Nbeal1 Tpm2 Lamp1 Zfp770 Psmd11 Casq1 Hspe1 Enpp3 Chordc1 Dhrs4 Klf2 Creb3l2 Zfp866 4930558K02Rik Plk1 Yap1 Tomm40
Nectin3 Fam219b Dhodh Copa Rxra Extl3 Slc4a1ap Map1b Vps33a Noazfp P2rx4 Fzd5 Mogs Mcm2 Zfp628 Kif2c Pold3 Asns Lrrc51 Snrpg Apbb1ip Zfyve21 Rtel1 Sdf4 Zfp995
Cbx2 H2az1 Ska1 Ptpn3 Zbtb34 Zfp523 Cfap97 Birc5 Ankk1 Zfp101 Impa1 Mad2l1bp Mlf1 4931422A03Rik Ptprn Stxbp1 Cul3 Bud23 Golga3 Ifi204 Lrrfip2 Cuedc2 Cxcl12 Bag6 Gnb1l
Bckdha Psmb6 Smad9 Matn2 Cfap45 Megf9 Synm Usp5 Chchd2l2 B4galt5 Ppwd1 Ece2 Chchd5 Pphln1 Zgpat Gtf2a1 Vegfa Uxs1 Med18 Ipo8 Bmf Irak4 Rnaseh1 Eef1akmt2 Polr3e
Reep4 Bzw2 Ppp3cc Ecd Eif3j1 Ctdnep1 Mbd4 Lrr1 Rps9 Apod Mob1a Dpy19l1 Fam241a Clip4 Wdr43 Scd4 Zfp619 Ankra2 Rbmxl1 Cdkn1b Tmem35b Trmu Dusp10 Tomm22 Ddx11
Riok2 Foxj2 Tial1 Copb1 Kctd3 Chd1l Srpra Spryd4 Nradd Mrpl46 Chchd4 Paqr4 Kntc1 Hltf Upf3b Tmem79 Arid4a Efr3a Dnali1 Polr2j Tpt1 Zfp763 Nrm Ufl1 Sypl1
Gga1 Cdk11b Ncapg2 Ylpm1 Cenpp Fam111a Lss Atf1 Prkn Dhrs11 Rnf150 Ccdc32 Pag1 Mif4gd Usp38 Zfp27 Esco1 Trp53inp2 Pih1d2 H3c2 Lrpap1 Ndufa12 Mvk Ecpas Sdc2
Srp14 Tfb1m Cdk9 Mogat1 Dhrs13 Fam3c Tmem219 Wdfy2 Prkar1b Zkscan1 Zfp563 Fdxr Pafah2 Kdm2b Stk38l Ccnl1 Gm17324 Cbl Psen2 Ints5 Cd81 Dclre1c Tmem230 Cnppd1 Sema3f
Ptges2 Myadm Uhrf1 Tmem126b Zbtb43 Mkks Slc25a26 Cryba2 Helz Strada Cxcl1 Farsb Dis3 Tcof1 Dcp1a Osbpl7 Ggnbp2 Pitpna Gstz1 Rassf2 Abr Sco2 Zbtb41 Zfp207 Fpgt
Gm20390 Ank Avpi1 Ulk4 Zfp691 Mad2l1 Phactr1 Dnajb11 Lipg Zfp961 Ctsa Dbf4 Rfc3 Qtrt2 Sardh Ggact Csgalnact2 Ccne1 Ninl Marveld1 Ergic1 Frs2 Plekhg5 Map6d1 Slc25a11
Met Ppig Cep20 Arhgdia Atp5mj Blcap Zfp184 Sfpq Nle1 Lysmd3 Safb2 Trim44 Obsl1 Ttll6 Pdpk1 Zfp383 Zc3h12c Wdr89 Rundc1 Apobec1 Kyat3 Rcn2 Ciao2b Psma1 Bcl9l
Rbm26 Arl6ip5 Cdk5r1 Gcm2 Myl4 Orai1 Pnpt1 Elf2 Vamp8 Purg Etfbkmt Zfp703 Shoc2 Gtf3c2 Dctn1 Arl2bp Cdk5 Mrpl15 Map6 Tacc2 Spc25 Chst14 Dusp14 Zkscan5 Tbx15
Lpcat4 Prr11 1810024B03Rik Zfp935 Ehmt1 Cep76 Foxm1 Sgsh Lyar Maea Tnfrsf21 Zfp263 Josd1 Whr1 Llgl2 Fubp3 Ufm1 Gosr1 Safb Trip10 Zdhhc21 Ecsit Serpinf1 Rgs2 Asph
Rufy3 Smarca4 Tbcel Mad1l1 Derpc Got2 Cars1 Trmt1 Cox8a Iah1 Rai1 Hexa Entpd7 Cdca2 Arl14ep Ccm2 Aurkb Lpcat3 Cops8 Igsf9 Clcn7 Mrpl21 Gas2l1 Sec61b Piezo1
Lyplal1 Hnrnpd Socs5 Rhoa Alg2 Nbas Necap2 Zfp790 Far1 Marchf8 Mrpl55 Rbm12 Gnai3 Sec63 Synpo Rras Rnf113a1 Zfp771 Cpt2 Arl6ip6 Eif2b4 Ddx6 4930519P11Rik Rufy2 Thbs2
Dnpep Hsd17b11 Cdan1 Zfp36 Fbxl2 Bahcc1 Eva1b Lrp1 Sdhc Zwint Cdc14b Edem2 Ier5 Pole2 Ston1 Tmem60 Tssk6 Me2 Cpne2 Chsy1 Actn3 Sec13 Spag5 Ets1 Ddx56
Pld2 Mga Adprm Scfd1 Pgghg Taf5 Patz1 Atxn2l Ptchd4 Elmod3 Sh2b2 H2bc4 Nudt22 Ndufaf5 Eif3l Psmd6 Vma22 Heatr5a Rttn Npm1 Hace1 Pdzrn3 Kcna4 Poc5 Sp4
Ist1 Polr1g Metap2 Helb Meis2 Rwdd2b Vta1 Ywhab Tbc1d14 Shf Rnf215 Bloc1s4 Vpreb1a Pomt1 Med28 Lrriq3 Galnt4 D16Ertd472e Zfp235 Rplp2 Chchd1 Taf15 Adamts14 Rft1 Zcchc17
Wdr26 Taf9 Gtf3c6 Ube2t Mllt6 Ap1m1 Trmt1l Sema6a Castor2 Tube1 Pccb Resf1 Npepps Macir Lta4h Slmap Ccdc122 Hectd3 Cenph Dnhd1 Gpr3 Ehbp1 Stk10 Pygo1 Mrpl12
Yeats2 Pdik1l Sec11a 4930503L19Rik Ipo7 Kat2b Dcp2 Col1a2 Dis3l2 Trp53i13 Ube2d1 Ap5b1 Pars2 Etv5 Pbk Stk17b Iffo1 Pofut2 Fhdc1 Vps53 Klk10 Kif3a Psmb2 Cenpf Acp6
Tnni1 Slc25a12 Omp Wdtc1 Rnf139 Mkx Igfbp4 Zbed6 Pnp Gls2 Zfp560 Ctnna3 Letmd1 Arfgap2 Mob4 Pcnt Letm2 Stk11 Chst7 Fbxo4 BB014433 Smim10l1 Spire2 Trnp1 Pmm2
Elavl2 Mrps2 Trim46 Zeb1 Hes6 Mfsd1 Bzw1 Smad2 Xrcc5 Setd1b Aup1 Gstm5 Gtf3c5 Mcm3ap Arhgap42 Dsn1 Prelp Mrpl1 Xrcc3 Xrcc2 Spata13 Atp2b1 Ephb2 Spryd7 Ostc
Glis1 Wdr53 Stat5b Olfml2b Smpd3 Hsd17b12 Srprb Fastkd2 Ift140 Cspp1 Hmgxb4 Grb2 Tmem120a Gm27029 Cep57l1 Camp Zbtb38 Slain2 Lyrm1 Snx21 Dnajc30 Rbm48 Ing3 Mynn Pabpc1
Tmed9 Utp3 Ift52 Ddx47 Vamp4 Spop Bcl2l1 Cdc25c Hyal2 Btbd8 Mpzl1 Pigw Lrrc20 Paxbp1 Gid8 Psme4 Washc1 Zfp512 Rsrc1 Wif1 Lhfpl7 Trim34a Ythdf1 Cabin1 Cacfd1
Ppp1r12b Ptpn4 Rdx Ctps2 Oxct1 Cpeb4 Nfix Zfp592 Nbl1 Slc75a1 Il17rd Srrm3 Bltp3a Myo1h Kctd13 Rdh5 Thra P2rx5 Nasp Atp10d Hspbap1 Rab1b Pkm Fam149b Dlg5
Usp13 Txnrd3 Srgap1 Emc1 Crtc1 Supt20 Btg1 Gemin7 Tssc4 Cyp20a1 Zup1 Ldb1 Spry2 Abca2 Zbtb7c St3gal5 Rnf20 Tbpl1 Rnf19b Wsb2 Nampt Fxr2 Myzap Gm3604 Rce1
Tmem41a Tspan17 Ash2l Pdzd8 Fam135a Galnt9 Acad11 Alkbh2 Fmc1 Srr Pdk2 Esd Ube2k Bok Iqgap3 Sgpl1 Elp5 Rbm17 Nkain1 Cramp1 Apon Smim5 Gtf2ird1 Edf1 Spcs3
Gdnf Angptl2 Gale Itga6 Fbxl17 Cul9 Slc35d2 Map3k8 Kdm4d Slc46a3 Tmem184b Kif3b Cdk20 Fbxo24 Myh1 Zfp146 Cops6 Ccnyl1 Nrp2 Aasdh Selenof Mrgbp Yrdc Ctdsp1 Rnf207
Rpgrip1l Pwp2 Btbd16 Tent4b Inpp5b Pigt Med13 Cyb5rl Cdh15 Uqcc4 Usp16 Ugt1a6b Rbbp7 Bub3 Eci1 Ache Ubl3 C1d Large2 Ercc5 Pim3 Mrpl16 Rfx3 Rpl13a Nudt3
Acsf3 Plekhb2 Katnal2 Txndc5 Kif20b Kctd1 Zmynd8 Adnp2 Khk Egln2 Egfr Creld2 Abcc10 Spp1 Rpl21 Rmnd1 Snrpd1 Prim2 Gbf1 Uaca Mob1b Abcd3 Tpp2 Ece1 Otub1
Gcc1 Arap1 Vgf Atf6 Parg Scpep1 Ubn2 Agpat3 Lrch4 Hmgcr Slc38a1 Ctbp1 Arhgap31 Skic3 Dynll1 Inf2 Kpna4 Il6ra Nyap1 Ncln Poln Gtf2f2 Cdc23 Iscu Kif13a
Arhgef7 Ncor2 Pyroxd1 Nipsnap2 Chd4 Wdr74 Zcchc4 Ngdn Yaf2 Thap12 Mre11a Mdn1 Tbce Cyb561d2 Kmt5c Pes1 Rab11fip3 Polh Ncbp3 Bod1l Ndufs5 Pabir2 Foxp4 Uchl5 Tbc1d19
Dab2 Elp6 Ppp1r15b Mex3a Srfbp1 Ubxn8 Cdca7 Gnb4 Tbc1d13 Dgcr6 Efcab11 Adra2b Psma7 Whamm Noa1 Pcca Lekr1 Map2k7 Copg1 Zc4h2 Qtgal Sertad2 Wdr76 Txnl4b Spred1
Csnk2a2 Cdca7l Zfyve26 2810021J22Rik Plin2 Ddx24 Zfp1006 Lcor Nit1 Nfya Map4 Klf13 Rab11b Pex13 Tprg1l Tmem151a Tpr Cenpn Rrp12 Chd2 Nr2f2 D3Ertd751e Dynll2 Gtf2ird2 Tsnaxip1
Twnk Anxa11 Usp12 Zfp948 Pepd Smarca5 Ptpn21 Eif4a3 Rps27a Cyp46a1 Rnf121 Snrnp48 Adh4 Pnkp Ubb Ric1 Ccdc83 Ppm1h Rbm14 Col4a1 Ift54 Igf2bp2 Mis12 Gm10717 Oaz2
Kat6a Hif1a Slc33a2 Cstf2t Hemk2 Dixdc1 Rcor1 Ube2s Zfp87 Angptl4 Leprot Mia2 Zxdc Adi1 Get1 Slc43a2 Arf3 Ppp1r14b Itgav Camk2d Ppfia1 Pip4k2b Smarcd1 Zfp688 Zfp113
Rnf111 Cox20 E2f1 Prune2 Mblac2 Cdk5rap2 Kcnk2 Polr2b Asf1a Rad51ap1 Txndc16 Saysd1 Zc3hav1 Brf2 Mboat7 Pak1ip1 Xpo6 Vps54 Prpf3 Rprm Nup35 Zc3h11a Timm8b Celf1 Zc3h14
Inppl1 Hoxc6 Cryz Taf12 Trip6 Mcm6 Spr St3gal3 Hk2 Pacs2 Dmxl1 Dnase2a Spout1 Xpo4 Cd47 Mtmr1 Dph6 Hcrtr1 E2f5 Kazald1 Tcp11l2 Sgk1 Afdn Fetub Efna4
Zer1 Zfp451 Hspb6 Tspan5 Pef1 Cenps Psme3ip1 Ski Cacybp Baalc Hmgn3 Lrp6 Ppp2cb Gipc1 Tmed5 Ggps1 Anxa4 Zcchc7 Gm20449 Dnttip1 Psmc3ip Tmem242 Calm1 Smurf2 Rab21
Mipol1 Galnt11 Efna3 Gabpb1 Cep85l Tnfsf9 Sec31a Rbck1 Nolc1 Ss18l1 Ing5 Ggnbp1 Rps17 Hnrnpa1 Gramd1a Dtl E130114P18Rik Ypel1 Usp42 Dtnb Cyb5d1 Dlx1 Chchd2 Nipsnap3b Fez1
Cox10 Mtf2 Ugp2 Traj32 Glod4 Kif1c Lrrk2 Irs2 Pigq Ergic2 Msh3 Nbn Dlx4 Zbed3 A730071L15Rik Catsper2 Sfxn5 Rab3gap2 Hdac11 Rab3il1 Cdc40 Fkbp9 Acss2 Hnrnph1 Zdhhc16
Tm7sf2 Ptpn12 Sfxn1 Cct5 Tut7 Fbxo8 Dpm1 Atp6v0a1 Cpeb3 Sh2b1 Cds2 Pogz Wdr5b Itih2 Stx17 Wbp2 Zmynd12 Dlat Rabgap1 Rps3a1 Arhgdib Clasrp Pttg1ip Ssh1 Mthfd2l
Plxnd1 Slc7a1 Sema5a Aspm Dohh Rubcn 6820408C15Rik Emsy Gins3 Psd3 Myo9b Cluh Derl2 Setx Hmgn1 Fntb Klhl36 S1pr1 Vps45 Senp1 Rbm5 H13 Dennd2a Ric8a Ankrd17
Comtd1 Cdc42ep5 Nphp3 Fgd4 Gpr19 Cdk15 Lonrf1 Snx10 Ddost Pafah1b2 Yme1l1 Top1mt Iqcc 3110082J24Rik Drg2 Sgms1 Arl4a Scap Rps19bp1 Ndufb5 Rgma Tmem164 Cenpc1 Spats2 Rgl1
Epdr1 Commd1b Adamts4 Hoxa5 Efna5 Maip1 Cnot4 Lins1 Pabpn1 Lrig2 Xndc1 Rps6kc1 Peli2 Ccdc9 Brd4 Cyb5a Rfc4 Slc16a9 Mtnap1 Itfg1 Nav2 Gm21985 Emc3 Crem Trim27
Cops7b Bhlhe41 Miip Cbarp Nmt1 Traj33 Zfp566 Atp6v1c1 Sugct Mtcl3 Hbp1 Slc26a6 Coro1c Yy1 P4ha1 Rnf11 Msrb3 Mybbp1a Zfp704 Mrps18c Acp2 Numb Tmem234 Klhl25 Mtch2
Pmp22 Fem1a Yif1b Coil Ermap Cnot6l Trim69 Osgep Tmem38a Hhipl1 Golga4 Polr2m Pcmt1 Hmces Shpk Cdk13 Taf13 Zfp61 Phf14 Atox1 Psmf1 Inca1 Ncoa4 Adsl Sbds
Gm5784 Psmd1 Cebpd Abcb8 Abl2 Cldn12 Sumo1 Mybpc1 Zfp568 Agk Mrpl32 Dnajb12 Crygn Mier2 Erc1 Samhd1 Rgs10 Mrpl35 2010315B03Rik Slc39a14 Glrx3 Tigd3 Smpd1 Arhgef19 Ctps1
Eps15 Ccne2 Ppp1r3e Pcmtd1 Rpap1 Mustn1 Rcbtb2 Tnfsf13 Pnrc2 Brd3 Srsf11 Ralbp1 Rrp9 Rapgef3 Fbxo10 Zfp26 Snrpb H2ax Mpnd Fbln2 Tprn Twist1 Aars2 9430015G10Rik Foxred2
Poli Lsg1 Zfp322a Ppp1r13l Pitpnc1 Gins2 Gmfg Lhfpl2 Sgta Zfp646 Pmf1 Pimreg Ak4 Pgm3 Rcan1 Chrac1 Ndufv2 Zfp608 Sowahc Nelfa Tmem267 Ess2 Bdnf Sltm Phf7
Pkn3 Ap3m2 Sccpdh Fbxl19 Ralgds Brms1l Pi4k2a Nop58 Wdr91 Eif2ak1 Timp3 Myl6 Timm10b Pakap Parva Nr4a1 Osbpl1a Herpud1 Pcbd2 Mfn2 Fus Banp Crlf2 Lsm8 Alkbh8
Phkb Prkag2 Gstp1 Dpy19l3 Tent4a Prpf4 Nrg4 Mast2 Fbrsl1 Gprc5a Ankrd10 Adamts10 Dagla Srek1ip1 Ciz1 Sh3bp4 Wee1 Stat5a Sh3rf1 Arhgef10 Cebpz Inka2 Blm Dync2i1 Pde6d
Traf5 Ube4b Rpl14 Mapk7 Sbno2 Cdc26 Uspl1 Rnf213 Eloc Iars1 Tigd2 Irf2 Zdhhc7 Lsm14b Agfg2 Gulp1 Cavin1 Ost4 Thoc1 Gjc1 Morf4l2 Htatsf1 Slc16a6 Palb2 Mettl2
Ankmy2 Zbtb8os Jade2 Ndufa10 Actr6 Rpp40 Nfkbil1 Cpa2 St7 Naa38 Slc15a4 Trmt44 Foxf2 Dph2 Jak1 Zc3hc1 Srebf1 Ccdc50 2010109A12Rik Fbxo30 Tmem9 Ppp4r2 Efemp1 Rbm4b Map3k7
Ptx3 H2bc9 A330017A19Rik Xpnpep1 Zfp524 Slc12a4 Crmp1 Snx17 Dnai7 Vdac1 Mrpl23 Slk Slc38a12 Gm28778 Dbr1 Adam11 Galnt2 Snapc5 Cdpf1 Tmem98 Tsc1 Bst2 Unkl Nfrkb Paxx
Mast4 Hipk2 Nsmce4a Kpna1 Rgs16 H2ac13 Ccdc40 Ptk7 Dym Ifrd1 Depdc5 Mrps15 Myc Lamtor4 Lrrn4cl Klhl18 Ppm1g Cuta Chka Tnfaip8 Vps72 Sh2d4a Chrd Nol8 Cemip
Commd4 Fbxo48 Mrps31 Pgap2 Fhl2 Chic2 Nopchap1 Lpgat1 Yae1d1 Sh3kbp1 Mapk14 Ctnnbl1 Moap1 Rapgef1 Hacl2 Prkce Prkag3 Ift81 Galnt1 Ppia Tgs1 Nsun6 Ikbip Sesn1 Glrx
Ltbp1 Lrrc46 N4bp1 Scp2 Mbnl1 Mab21l3 Spsb2 Wipi2 Ptcd2 Ubald1 Phf13 Csrp1 Mrtfb Ak9 Trp53rka Ruvbl1 Gltp Hat1 Plk2 Dram1 Ptpn11 Bbof1 Nop56 Il34 Mtrex
Rab1a Tmem208 Tmem67 Cox5a Glrx2 Ndufaf1 Golga5 Zcwpw1 Rbm34 Cep85 Eif4a1 Sart1 Mien1 Nanos1 Immp2l Ntan1 Dnajc8 Gak Psen1 Stambpl1 Ank3 Ndufab1 Xpnpep3 U2af1l4 Bop1
Tomm40l Ksr1 Micos10 Ccar1 Metrnl Sec62 Enpp4 Rsad1 H1f8 Tia1 Lif Haus4 Mta1 Spata20 Mmachc Ttc39c Dcbld2 Htra3 Smarcc1 Myo1c Acaa2 Banf1 Celf2 Tardbp Crebl2
Stard13 Pdgfa Zgrf1 Glcci1 Rnf2 Gm20521 Malt1 Pptc7 Tshz1 Zyx Mettl17 Gfpt1 Edc3 Irgm2 H2ac6 Samd14 Dstyk Asb3 Nus1 Nprl2 Klf10 Mamdc4 Tcp1 Siah1b Cyrib
Csrnp2 Cenpo Dap Cant1 Hpf1 Mkln1 Pola2 Wrap53 Zfp760 Paip2 Mtx2 Zfp687 Fads2 Primpol Klhl12 Eif3c Tbx18 Tnrc6c Tm9sf3 Tmeff1 Fbxo45 Ints1 Grk6 Nt5c2 Zfand2b
Ppp1cb Acsl5 Oma1 Bysl L3mbtl3 Rad23b Tnpo1 Nup58 Fcgrt Rundc3a Pik3c2a Hcfc2 Itgb3bp Fign Eno4 Zscan25 Nup155 Atrnl1 Lnpep Ubfd1 Rpl5 Pomgnt1 Lgals9 Ssbp2 Ripk2
Lmna Pik3c3 Ttc4 Calu Smarcd2 Slc66a3 Dock4 Aqp1 Hprt1 Dnajc21 Med30 Sh3rf3 Sanbr Ddx19a Nkx2-5 Bcl9 Dync1li2 Smarce1 Gtf3c4 Pbx4 Skp2 Baz2b Ptpn13 Ferry3 Hoxc13
Nsun2 Kctd9 Trmt10c Ephb6 Rab13 Tpm1 Sgk2 Ddx49 Mtg1 Tcf7l2 Midn Zfp820 Rfng Cdadc1 Uqcc2 Prss23 Thnsl1 Cops3 G6pdx Ccnd1 Cflar Pus10 4933408J17Rik Trip13 Pdhx
Trmt10a Man2a2 Cdc42ep2 Ccdc102a Kifc5b Sh2b3 Pole4 Asxl1 Mphosph10 Nr1h3 Ca7 Bloc1s1 Fyttd1 Slc60a2b Pcnx4 Mrpl27 Focad Nup43 Pigs Vcan H2az2 Rnf122 Tnfrsf22 Tk1 Tnni2
Hif1an Cacnb3 Cfap52 Rpf2 Sema3a Dennd1b Ddx20 Erp29 Commd9 Acadsb Rfx7 Zfp335 Dip2b Ercc1 Rbm38 Chst12 Gm26938 Ndufb10 Nsa2 Parp8 Rpl39 Hhat Tiprl Guk1 Sync
Nupr2 Wdr25 Commd6 Lyset Kdm4b Ppil3 2310034G01Rik Pdia6 Hdac4 Mon2 Gprasp3 Zfp382 Fen1 Psmg2 Frg2f1 Rnf217 Tmem185a Mphosph8 Polb Megf6 Atg4c Rin1 Pclaf Thy1 Eloa
Abi2 Cradd Syncrip Cpsf6 Rai14 Tzmp1 Angel2 Rnaseh2a Cep68 Becn1 Zfpl1 Zfp553 Ppat Fam98b Ric8b Trappc12 Wac Tfg Usp1 Gm20403 Xntrpc Polq Exoc2 Fancb Vps51
Rgs20 Mms22l Bap1 Mtss2 Ifit1bl2 Bmpr1a Ube2e3 Ppp2r2d Trappc13 Rassf7 Nbea Dock6 Cybc1 Baz1a Brd9 Vps29 Snrpb2 Nob1 Asap1 Plcg1 Lsm6 Tdrd7 Tango2 Hdac10 Map4k5
Nudt1 Thbs3 Ckap2 Sp3 Eny2 Tmem63b 9530068E07Rik Jkamp Timm23 Rad9a Wrn Cdon Zfp316 Fkbp14 Gm20715 Zfp239 Zfp326 Cdkn2d Akap1 Ighmbp2 Tor1aip2 Wdr41 Zbtb49 Ralgps2 Bub1
Rnf216 Cped1 Taok1 Tbc1d5 Anapc5 Palld Rab5c Immp1l Tedc1 Tmem68 Rell2 Cry2 Slc33a1 Arf6 Zdhhc24 Clu Carinh Caprin2 Tbc1d22b Golga7 Slc30a1 Numa1 Mipep Tinf2 Garin1a
Ndufv1 Smyd2 Ube2b Mindy4 Itpr3 Ldlr Clock Rhoj Eef2k Zfp787 Edn1 Dap3 B3galt6 Mbd2 Ramac E2f3 Tsku Elac2 Nae1 Guf1 Fem1b Kpna2 Pex1 Capn2 Mageb3
Dcaf15 Lgals2 Svop Alg9 Ifit1 Igf1r Gphn Sppl3 Commd1 Cmbl Pvr Sod1 Zfp318 Azin1 Ccdc15 Tcea1 Stoml1 Tspan9 Hspbp1 Snrnp40 Taf4b Zmiz1 Chmp3 Notch4 Otud7b
Pank1 Caap1 Cntnap1 Babam2 Rprd1b Dpp9 Ssbp1 Col6a3 Fn1 Bcl2l11 Ssx2ip Ankhd1 Trnt1 Oard1 Pigu Helt Smtn Utp15 Higd2a Tnfaip6 Gas7 Mettl25 Ddx17 Sdhaf2 Pkp4
Seh1l Phtf1 Smg5 Sdc4 Crls1 Nvl Cyren Sh3d19 Mon1a Mpc1 Traip Ccdc137 Mterf4 Gfm2 Ehbp1l1 Fgf20 Tlcd3a Kif24 Vangl2 Tut1 Eif6 Pfn2 Zfp800 Hells Dazap2
Hspa14 Lsm10 Traf4 Pld1 Hnrnpk Tmx1 Il1rl1 Smchd1 Isoc2a Htra1 Tchp Gm10941 Nmbr Slc39a8 Ppm1j Cask Kpnb1 Cenpe Cdk5rap1 Mta2 Ube2c Psma2 Mapre1 Ddx46 Gpank1
Zfp462 Ptgs1 Vps37c Rbm25 Dolk Gm20441 Zfp952 Ankrd1 Cd34 Gpatch4 Anapc16 Slc12a2 Maml1 Lynx1 Hipk3 Cnst Wnt5a Ces4a H4c1 Sar1a Lmo4 Serp1 Tmem129 Cwc25 Snrpe
Ccdc12 Glrb Tcf12 Lats2 Echdc3 Trim16 Ntn3 Rars1 Adamts2 Trpc4ap Eri2 Mdm2 Bag1 Tpbg Lmbrd1 Vars2 Cstf1 Upp2 Pcgf5 Myo1d Nrxn2 Kif22 Men1 Zfp617 Gm29609
Plekhg4 Cdc7 Zfp9 Rps12 Pkig Vcam1 Aspscr1 Sco1 Grhl1 Ubac2 Tmx4 Phf20 Nova1 Ccna2 Cttn Them4 Fgfr1op2 Myo18a Dtd1 Gpbp1 Usp9x Prkacb Septin7 Fzd7 Mbtps1
Timp1 Rptor Zfp473 Tamm41 Mrm3 Cnbp Tecpr1 Fzr1 Senp7 Arfrp1 Mis18bp1 Rheb Ubr7 Pigb Nsun4 Adipor1 Dmap1 Anapc10 Tax1bp1 Gar1 Zfp128 Snai1 Tns1 Zfp637 Sil1
Casp3 Vim Nfia Pfdn2 Eif1b Tmem223 Fancc Endod1 Ngef Gorasp2 Elac1 Acyp2 Cibar1 Retreg3 Snx5 Atic Rnf40 Ghdc Exoc1 Usp20 Akap11 Bnip3 Slf1 Arid4b Ubac1
Phf21b Tef Mis18a Slc29a2 Snrnp200 Lamc1 Fnip1 Adgrl2 Desi1 Rras2 Rara Ilk Ywhaz Bbs10 Mto1 Dapk3 Dnajc7 Arl5b Gpaa1 Tmem131 Ormdl1 Pip4p1 Scrn2 Rpp14 Pfkfb3
Sars2 Pfdn4 Ttll5 Uck1 Med9 Itpka Akap10 Dennd4a Vdac3 Tubgcp4 Itga5 Eid1 Gnas Xrcc4 Tbc1d32 Zbtb20 Cd2bp2 Pcm1 Nxt2 Nin Smim11 Ivd Trim39 Nol9 Prrc2b
Zfp696 Decr2 Ube3d Arhgap19 Prss36 Cdk6 Slf2 Hdac1 Mccc1 Ube2q1 Nek7 Lrrc28 Gas2 Ogt Gm6658 Psma3 Smad4 Mastl Prrg2 Prkcd Asah1 Set Fancm Mfhas1 Jade3
Jag1 Rasa1 Rpl11 Gna11 Tmpo Tmem63a Triap1 Zfp526 Ttc28 Fem1c Brd1 Senp3 Oaz1 Smap2 Hspa5 Zbtb6 Atosa Plscr2 Rasa3 Zfp663 Tent5d Echdc1 Sash1 Duoxa1 Abcd4
Tnfaip3 Plxna4 Lims2 Lamb1 Foxs1 Gse1 Ccnl2 Tsc2 Rpl9 Rps15 Arvcf Dab2ip Pard3 Rap1gap Gemin6 Exoc7 Med16 Pear1 Tob2 Pnkd Atg4b Ino80b Cox15 Tmem209 Alkbh1
Atpaf2 N4bp2 Polr2e Zfp738 Zfp408 Clic1 Tdg Slc45a4 Parp3 Xab2 Qki Cfap74 Cbfa2t2 Ppp4r3a Ccng1 Slc2a13 Sri Birc3 Rnf43 Ppp1r35 Ajuba Lmbr1l Mink1 Grb14 Mgmt
Cbx6 Iqgap1 Gm5113 Tstd2 Tjp1 Ddx3x Dynlt4 Hs2st1 Lrch1 Dad1 Plekha8 Mxra8 Larp1b Hexd Dctn5 Gm11175 Cdc25a Xpc Gfod2 Nfkbiz Ap2b1 Zc3h13 Gapdh Atp6v1a Tmem237
Chd1 Ipo5 Mrpl49 Crim1 Aldh5a1 Dcaf11 Zfand5 Arid5b Nek1 Dtna Mrnip Fam229b Zfp516 Uqcrq Vps36 Scamp4 Dst Ptger4 Six5 Ptgr3 Mettl23 Sae1 Pcdh7 Spag4 Csnk1a1
Galk1 Epm2aip1 Utp6 Dennd4c Lamtor1 Vrk3 Nsun3 Vps9d1 Selenop Frs3 Zhx2 Nmrk1 Adck5 Fastk Mettl4 Hspd1 Stt3a Map3k2 Apbb3 Zfp661 Ttc5 Pfkfb2 Zfp850 Slco3a1 A930002H24Rik
Tsen15 Atxn2 Dus1l Rrm2 Tuba1c Fam227b Ttc32 Tmem259 Zfp280b Dysf Uba52 Nrep Llgl1 Rsu1 Ccdc80 Ssc4d Cpsf4 Tnc Irak2 Brix1 Fmn1 Nfic Atm Cyb5r1 Ing2
Dgke Mypop Slc4a5 Foxp1 U2surp Gm10715 Agbl2 Selenoh Tfb2m Zfp740 Ankle2 Blmh Lrtm2 Arpc5 Knl1 Cers6 Stard5 Tigar Scaf1 Tbrg4 Syne3 Urgcp Zfp809 Rrs1 Trim41
Nnmt Ifit2 Slc61a1 Smim7 Elp2 Lin54 Atp5me Pprc1 Wdr35 Ebf1 Cbfb Actrt3 Coq8b Sgo2 4933406P04Rik Tapt1 Maco1 Rcn1 Mcee Arl6ip4 Pex7 Cdc16 Pusl1 Trappc2b Nr2f1
Pgk1 Myl6b Jade1 Bace1 Trim2 Erlin1 Tmem106b Ccdc92 Cttnbp2nl Ier2 Zscan29 Maf1 Ube2m Gdpd1 Ap1ar Setdb2 Agpat1 Hgs Slc12a9 Gfod1 Pbld2 Slc35b2 Btbd2 Galt Lman1
Gm49342 Ctu1 Acvr2b P3h1 Nek4 Skp1 Ccdc163 Abcc1 Elovl5 Alg3 Txnl1 Rad51c Tm9sf2 Plekha3 Smad7 Pou6f1 Kif5b Ikbkg Sesn3 Ccdc186 Ier5l Kifc1 Podnl1 Adrb2 Dyrk1a
Taco1 Nicn1 Mttp Tex10 Sf3a2 Kif5c Slc25a28 Pigm Zw10 Fancl Obi1 Smg8 Pfkfb4 Tbl1xr1 Fra10ac1 Nup214 Prkg2 Haspin Bcl2l2 Srsf7 Polr3gl Rrp7a Pex19 Sidt2 Zfp697
Pafah1b1 Actl6a Phax Gaa Pdpn Lpl Serpina10 Clk3 Slc37a3 Fam8a1 Hmgb3 AU040320 Pkn2 Wdr4 Lhx6 Vps18 Zfp932 Fiz1 Taf8 Sipa1l3 Ormdl3 Ephb3 Gnptg Lyrm2 Cox7a2l
Tshr Lca5l Slc1a7 Fgd3 Sptssa Ankrd24 Ripor3 Nadk2 Rtkn2 Large1 Rhbdd3 Ska3 Gtf2e2 Ostm1 Dcun1d3 Hsp90b1 Tead3 Fkbp1a Emc6 Rnf44 Smim30 Abcg2 Elp4 Nagk Exd1
Nupr1 Hspa9 Dnajc2 Mat2a Emc4 Topors Ippk Armc10 Timm22 Tceanc2 Zfp511 Slc26a11 Ncbp2as2 Plekha4 Nemp1 Ncs1 Zbp1 Cdnf R3hcc1 Tle4 Ssb Marchf10 Edrf1 Rab2b Dnajc10
Rnf181 Zfp57 Snx12 Crlf3 B3galnt1 Dyrk2 Stard4 Abhd10 Alg11 Fam161b Kcnab2 Rxylt1 Zfp710 Otulinl Pdf Usp34 Zfp282 Fcf1 Spsb1 Hic1 Abhd4 Usp6nl Ssr4 Galnt7 Enkur
Tnfsfm13 Wtip Atad5 Gemin2 Gm5475 Prpf38a Chpt1 Dna2 Pgam5 Ptgr2 Kif9 Spg7 Anapc13 Klhl11 H2-M3 Trpm8 Ahctf1 Tlr3 Lrrfip1 Hspa4l Lasp1 Coq2 Tinagl1 Orc2 Shld2
Sdccag8 Ccno Prep Sf3b3 Ddx1 Sfxn4 Trim35 Stk39 Atraid Dusp23 Itgb4 Gpr153 Arhgap12 Vps13d Atp9b Mertk Pdpr Acadvl Gm11214 Ifi27 Amfr Gys1 Slc6a9 Nup133 M6pr
Sema3c Nfs1 Atg10 Apoh Tiparp Sgpp1 Mecr Dbi Zfp69 Itpk1 Arrdc2 Ubap2l Rps24 Zfp672 Myo6 Eeig2 Cnot6 Sh3bp2 Ncaph Nop14 Suv39h2 Rpn2 Septin4 Bbip1 Myef2
Hdac5 Glipr2 Stam2 LTO1 Arid1b Irx2 Ubn1 Etfa Cdc45 Aste1 Tubgcp6 Raph1 Dusp22 Prickle1 Yars2 Larp1 Nkiras2 Dhx16 Wdr46 Rac1 H3-3a Yipf5 Parp16 Isy1 Idh1
Braf Best1 Gmds Ccdc148 Mfap5 Tdrd3 Stx4a Fubp1 Plod3 Lias Evc St6galnac4 Ppil4 Fxyd5 Galnt13 Cyp39a1 Zfp668 Anxa1 Itprid2 Trpm7 Bak1 Tbca Pias1 Pex3 Plcd4
Adam15 Kctd21 Pelp1 Rps26 Eml6 Mob3c Lims1 Kmt2b Cdipt Rom1 Grk4 Slc68a2 Srrt Xrn1 Nub1 Trib2 Gmeb1 Grina Spdl1 Kmt2a Fdx2 Uvrag Cand1 Pelo Psme1
Arhgap33 Prkci Ubr1 Spaca6 Accs Gucd1 Zbtb3 Ppil1 Urm1 Hmox1 Mrps35 Cenpt Fut8 Cst3 Dclk1 Nectin2 Stag1 Gamt Sinhcaf Cby1 Pgam1 Rspry1 Ccnf Ncoa5 Mapk11
Dmac2l Oxa1l Zhx1 Mcrs1 Kif18b Rnf38 Snrk Hira Rfx2 Psip1 Fam20c Lmbrd2 Mrpl30 Eif3f Tspan33 Rnf25 Snrnp27 Rhot1 Ssna1 Cbr3 Vps35l Ccny Fam227a R3hdm4 Arrdc3
Washc5 Entrep2 Prpf38b Rpl38 Rgs3 Mospd3 Zfp62 Ak2 Lsm1 Fscn1 Phyhd1 Eef1akmt4 Mlec Ift22 Sc5d Zfp764 Snapin Sart3 Hoxa2 Srsf1 Eif2ak4 Mns1 P4ha3 Rmdn1 Tatdn3
Rab33b Cdk12 Zfp974 Pepf R3hdm1 Dock5 Drap1 Slc19a2 Trappc3l Prkaa1 Aldh7a1 Nek9 Brca1 Bcdin3d Smc1a Zfp747 Pou2f1 Ndrg1 Tmem101 Cfap57 Rb1cc1 Ubqln1 Rnh1 Inka1 Dpy30
Il20rb Pgap1 Hdgfl2 Celf5 Ube3b Bod1 Relt Tfip11 Fzd3 Hlcs Zfp7 Phlpp1 Acat1 Otulin Adgrg1 Rnf8 Spata6l Gli3 Ell Mad2l2 Rab27b Rnf115 Cycs Ptk2 Brcc3
Rwdd2a Spred3 Abcc5 Tns3 Lamtor5 Tmtc4 Coq10b Zbtb4 Psph Sack1d Samd1 Sin3b Mgat1 Rbm12b1 Rpl4 Slirp Zfp975 Adamtsl2 Ghr Gtf3a Srd5a3 Timp2 Cdc34 Ddx50 Stt3b
Zc3h4 Bdkrb1 Rnf6 Trappc5 Nab1 Kctd15 Czib Hpca Rbm15 Senp6 Dedd Speg Nmd3 Xrcc6 Slc39a3 Mrm2 Diaph3 Creb1 Gm9958 G3bp1 Grk5 Atxn7l3 Clspn Sharpin Nip7
Rnasek Synj1 Islr2 Rab10 Lrrc49 Ppox Dusp6 Adcy7 St13 Decr1 Sufu Mrpl20 Pfdn6 Sik3 Cnpy2 Nfkb2 Hnrnpf Rabgef1 Cep120 Srpk1 Gpd1l Pibf1 Ak6 Siah1a Pus7
Galnt18 Rbbp4 Aoc3 Dnlz Slc29a3 Cnpy3 Dtymk Cep41 Fam110a Zfp950 Uba7 Lsp1 Pdgfra Arfgap1 Irgq Zfp286 Mon1b Ets2 Tlk2 Arhgef17 Oscp1 Smad5 Gpatch3 Kctd6 Uqcc1
Smc2 Hoga1 Fam98a Nthl1 Ppargc1b Dgkz Parl Pms1 Bpgm Cul1 Gm10382 Slc25a10 Gopc Btbd6 H3c1 Rasl11b Sec23b Ttk Wdr62 Polr3c Ppp1r11 Snu13 Gorab Rps6ka4 Dcun1d1
Srd5a1 Eri3 Plekho2 Rps13 Lsm14a Akna Cntln Ubqln4 Lgi4 Hnrnpu Pola1 Tgif2 Vps26c Pabir1 Tst Aaas Pde4dip Snap47 Mcm8 Atp1a3 Lamb2 Rin2 Pyurf Mtif2 Slc4a7
Rock2 Cyp51 Mocs3 Gtse1 Cul4a Cpq Cept1 Ifi205 Gpd2 Rps4x Paip2b Tex264 Zfp236 G2e3 Gxylt2 Trim28 Cct4 Smad6 Ufd1 Adgrl1 Top1 Cenpi Zfp2 Cdk10 Pet100
Naga Cd248 Vgll4 Ctnnd1 Clba1 Rbmx2 Dnaja2 Kif6 Sh2d3c Adck2 Mrps18a Carnmt1 Arfip2 Atpsckmt Vangl1 Ociad1 Slc35a4 Mkrn2 Prkrip1 Tatdn2 Lcorl Pik3r2 Wars1 Cnnm3 Aktip
Maskbp3 Cfap210 Cfdp1 Jakmip1 Fat1 Armc7 Cep152 Atp5f1c Tmem114 Smad3 Tmem167b Glis3 Rbbp5 Prdx2 Saxo6 Zfp24 Aimp1 Micu1 Zfp65 Smyd4 Appl2 Plpp3 Atp8b2 Slu7 Eefsec
Lbhd1 Arid3a Morc2a Plekho1 Brwd1 Rrp15 Dram2 Rgl2 Entpd1 Grem2 Dvl1 Supt7l Tfam Hsp90aa1 Ubc Aox3 Snf8 Mdm4 Zfp41 Sepsecs Rpl15 Ttc13 Rassf8 Taf4 Aven
Slc26a7 Csnk1g2 Unk Rps15a Timeless Eif2b2 Slc25a19 Tapbp Nudt19 Npnt Slc25a35 Efna1 Cep72 Fbn1 Ergic3 Supv3l1 Ccdc34 Asap2 Dock9 Smc5 Anp32b Tle3 Slc9a1 Kat14 Robo3
Gpcpd1 Arhgap21 Cdc42se2 Amotl2 Yif1a Pcbp2 Atosb Csnk1g1 Katnbl1 Tet1 Orm2 Nod1 Xpot Pla2g6 Armh1 Cdk7 Acad9 Cenpu Inpp5a Itga1 Pdia3 Nhlrc3 Sema6b Hdac8 Hsd3b7
